microRNA set: chromocenter
Species: Mus musculus
Database: miEAA, miRPathDB GO Cellular component mature

microRNAs (2):
- mmu-miR-22-3p
- mmu-miR-132-3p
